Organism: Homo sapiens
Source: Harmonizome dataset HuGE Navigator Gene-Phenotype Associations
Set type: phenotype
Association: gene-phenotype associations by automated GWAS curation
Measurement: genetic association by text-mining

Genes (16):
- NOS3 (nitric oxide synthase 3)
- CYP11B2 (cytochrome P450 family 11 subfamily B member 2)
- MTHFR (methylenetetrahydrofolate reductase)
- F2 (coagulation factor II, thrombin)
- TNF (tumor necrosis factor)
- IL6 (interleukin 6)
- TGFB1 (transforming growth factor beta 1)
- SCNN1B (sodium channel epithelial 1 subunit beta)
- GSTM1 (glutathione S-transferase mu 1)
- IL10 (interleukin 10)
- GSTT1 (glutathione S-transferase theta 1)
- DBH (dopamine beta-hydroxylase)
- LTA (lymphotoxin alpha)
- F5 (coagulation factor V)
- AGT (angiotensinogen)
- HLA-G (major histocompatibility complex, class I, G)

Set: Eclampsia
A pre-eclampsia characterized by the presence of seizures. (Human Disease Ontology, DOID_13593)
